Disease: familial dysautonomia
Species: Homo sapiens
Database: Alliance of Genome Resources disease annotations
Description: A hereditary sensory and autonomic neuropathy characterized by progressive degeneration of sensory and autonomic neurons with congenital or neonatal onset resulting in impaired pain and temperature perception and profound dysautonomia that has material basis in homozygous or compound heterozygous mutation in the ELP1 gene on chromosome 9q31. Common signs and symptoms include gastrointestinal dysfunction with vomiting crises, recurrent aspiration pneumonia, altered sensitivity to pain and temperature, extreme blood pressure variability with postural hypotension, hypotonia, decreased or absent deep tendon reflexes, decreased taste and absence of fungiform papillae of the tongue, alacrima, and early or sudden death.
Identifier: DOID:11589
Synonyms: dominant hereditary sensory neuropathy, type 3; dominant hereditary sensory neuropathy, type III; DYS; familial autonomic nervous dysfunction; FD; hereditary and autonomic neuropathy, type III
Parent terms: is a hereditary sensory and autonomic neuropathy; is a autosomal recessive disease; is a syndrome; is a Primary Dysautonomias
Evidence codes: IAGP association of genotype and phenotype; IEA electronic annotation

Associated genes (2):
- ELP1 (elongator acetyltransferase complex subunit 1): implicated via orthology, IEA based on Elp1 (Mmu), IKI3 (Sce), elpc-1 (Cel) | implicated, IAGP PMID:11179008; IAGP PMID:11179021; IAGP
- ELP3 (elongator acetyltransferase complex subunit 3): implicated via orthology, IEA based on elpc-3 (Cel)
